Organism: Homo sapiens
Source: Harmonizome dataset NURSA Protein-Protein Interactions
Set type: interacting protein
Association: protein-protein associations by co-occurrence of proteins in complexes recovered using IP-MS
Measurement: protein complex by immuno-precipitation followed by mass spectrometry

Genes (7):
- SMARCD1 (SWI/SNF related BAF chromatin remodeling complex subunit D1)
- DPF2 (double PHD fingers 2)
- SMARCD2 (SWI/SNF related BAF chromatin remodeling complex subunit D2)
- BCL7C (BAF chromatin remodeling complex subunit BCL7C)
- SMARCC1 (SWI/SNF related BAF chromatin remodeling complex subunit C1)
- ARID1B (AT-rich interaction domain 1B)
- ARID1A (AT-rich interaction domain 1A)

Gene set: SMARCA2
SWI/SNF related, matrix associated, actin dependent regulator of chromatin, subfamily a, member 2. The protein encoded by this gene is a member of the SWI/SNF family of proteins and is highly similar to the brahma protein of Drosophila. Members of this family have helicase and ATPase activities and are thought to regulate transcription of certain genes by altering the chromatin structure around those genes. The encoded protein is part of the large ATP-dependent chromatin remodeling complex SNF/SWI, which is required for transcriptional activation of genes normally repressed by chromatin. Alternatively spliced transcript variants encoding different isoforms have been found for this gene, which contains a trinucleotide repeat (CAG) length polymorphism. [provided by RefSeq, Jan 2014] (NCBI Entrez Gene Database, 6595)
Link: http://www.ncbi.nlm.nih.gov/gene/6595
